Organism: Rattus norvegicus
Source: Gene Ontology annotations
Aspect: molecular function
Evidence codes: ISO sequence orthology

Genes annotated directly (1):
- Dhrsx: enables, ISO

GO term: polyprenol dehydrogenase (NAD+) activity
Catalysis of the reaction: a di-trans,poly-cis-polyprenol + NAD+ = a di-trans,poly-cis-polyprenal + NADH + H+.
Identifier: GO:0160196
Parent terms: is a oxidoreductase activity, acting on the CH-CH group of donors, NAD or NADP as acceptor
